notochord degeneration
Mus musculus, Mouse Genome Informatics, Mammalian Phenotype annotations of single-gene genotypes

retrogressive pathologic change of the axial fibrocellular cord in embryos around which develops the vertebral primordia (prior to normal differentiation of this tissue into the vertebral column tissues)

Identifier: MP:0004712
Parent terms: is a abnormal notochord morphology

Genes whose perturbation gives this phenotype (7):
- Gt(ROSA)26Sor (gene trap ROSA 26, Philippe Soriano): Gt(ROSA)26Sor<tm3(tetO-EGFP,-RNAi:T)Bgh>/Gt(ROSA)26Sor PMID:22995555
- Notch1 (notch 1): Notch1<tm1Con>/Notch1<tm1Con> PMID:7789282
- nt (no turning deletion region): nt/nt PMID:9466889
- Rttn (rotatin): Rttn<Gt(pGT1.8geo)7Pgr>/Rttn<Gt(pGT1.8geo)7Pgr> PMID:11900971
- Shh (sonic hedgehog signaling molecule): Shh<tm1Chg>/Shh<tm1Chg> PMID:8837770; Shh<tm1Amc>/Shh<tm1Amc> PMID:17504941
- Stil (Scl/Tal1 interrupting locus): Stil<tm1Mku>/Stil<tm1Mku> PMID:10385121
- T (brachyury, T-box transcription factor T): T/T
